Structure: mesoderm (part 1 of 2)
Species: Danio rerio
Database: Alliance of Genome Resources curated wild-type expression
Identifier: ZFA:0000041
Parent terms: is a anatomical entity; is a primary germ layer
Child terms with annotated genes: presumptive segmental plate (51); pronephric mesoderm (58); ventral mesoderm (360); lateral plate mesoderm (238); paraxial mesoderm (823); presumptive cephalic mesoderm (18); mesoderm pectoral fin bud (12); lateral mesoderm (149); ventral lateral mesoderm (5); axial mesoderm (548); intermediate mesoderm (128); mesoderm pelvic fin bud (1); pharyngeal mesoderm (8); posterior lateral mesoderm (53); posterior lateral plate mesoderm (94); cephalic mesoderm (5); mesodermal cell (5)
Aspect: zebrafish anatomy
Further genes annotated only to more specific terms: 1456

Genes expressed here (367):
- gata1a: (Segmentation:10-13 somites, RNA in situ) PMID:16894597; (Segmentation:10-13 somites, RNA in situ) PMID:17727832; 2 more
- pax8 (paired box 8): (Gastrula:75%-epiboly, RNA in situ) PMID:27406002
- hbae3: (Segmentation:5-9 somites, RNA in situ)
- LOC147839571: (Gastrula:Bud, RNA in situ) PMID:28623229
- acta2: (Gastrula:Bud, RNA in situ)
- dact2: (Gastrula:75%-epiboly, RNA in situ) PMID:15539487
- sox32: (Gastrula:75%-epiboly, RNA in situ) PMID:17208216
- hoxb7a: (Segmentation:14-19 somites, RNA in situ) PMID:24008197
- ctslb (cathepsin Lb): (Gastrula:90%-epiboly, RNA in situ) PMID:19169355; (Gastrula:Bud, RNA in situ) PMID:26056731
- mixl1 (Mix paired-like homeobox): (Gastrula:75%-epiboly, RNA in situ) PMID:32849832
- sdc2 (syndecan 2): (Segmentation:26+ somites, RNA in situ) PMID:14592839; (Segmentation:14-19 somites, RNA in situ) PMID:14592839; 1 more
- rxrga: (Segmentation:14-19 somites, RNA in situ)
- npas4l: (Segmentation:1-4 somites, RNA in situ) PMID:31852685
- hoxa9a: (Segmentation:5-9 somites, RNA in situ) PMID:29449653
- tbx1: (Pharyngula:Prim-25, RNA in situ) PMID:18338789; (Pharyngula:Prim-25, RNA in situ) PMID:32061871; 3 more
- abca1b: (Segmentation:14-19 somites, RNA in situ)
- sox11a: (Gastrula:Bud, RNA in situ); (Segmentation:5-9 somites, RNA in situ)
- hes1: (Segmentation:5-9 somites, RNA in situ); (Segmentation:5-9 somites, RNA in situ) PMID:31301200; 11 more
- socs1a: (Gastrula:75%-epiboly, RNA in situ) PMID:21421851; (Segmentation:14-19 somites, RNA in situ) PMID:21421851
- cyp26a1: (Segmentation:26+ somites, RNA in situ); (Pharyngula:Prim-5, RNA in situ); 4 more
- loxl3b: (Segmentation:14-19 somites, RNA in situ); (Segmentation:10-13 somites, RNA in situ); 2 more
- dnmt3bb.1: (Segmentation:14-19 somites, RNA in situ)
- sb:cb429 (sb:cb429): (Gastrula:Shield, RNA in situ); (Gastrula:Germ-ring, RNA in situ); 4 more
- tbx16: (Gastrula:90%-epiboly, RT-PCR) PMID:17980025; (Segmentation:5-9 somites, RNA in situ) PMID:9693141; 7 more
- fgf1a: (Segmentation:14-19 somites, RNA in situ) PMID:17219402
- acss1: (Segmentation:14-19 somites, RNA in situ)
- dchs1b: (Segmentation:20-25 somites, RNA in situ); (Pharyngula:Prim-5, RNA in situ); 1 more
- lft2 (lefty2): (Segmentation:20-25 somites, RNA in situ) PMID:12702646
- cdx1b: (Segmentation:5-9 somites, RNA in situ) PMID:18234726; (Segmentation:1-4 somites, RNA in situ) PMID:18234726
- spry4: (Segmentation:14-19 somites, RNA in situ); (Gastrula:50%-epiboly, RNA in situ); 11 more
- ccn2a: (Segmentation:20-25 somites, RNA in situ)
- myog: (Segmentation:20-25 somites, RNA in situ); (Segmentation:26+ somites, RNA in situ); 2 more
- glud1a: (Segmentation:20-25 somites, RNA in situ); (Segmentation:26+ somites, RNA in situ); 1 more
- txnipa: (Segmentation:10-13 somites, RNA in situ); (Segmentation:1-4 somites, RNA in situ); 1 more
- ttn.1: (Gastrula:Shield, RNA in situ); (Gastrula:50%-epiboly, RNA in situ); 4 more
- spaw: (Segmentation:14-19 somites, RNA in situ) PMID:30080851; (Segmentation:14-19 somites, RNA in situ) PMID:26254189; 1 more
- lmo4la: (Gastrula:90%-epiboly, RNA in situ); (Gastrula:Shield, RNA in situ); 6 more
- clptm1: (Segmentation:14-19 somites, RNA in situ)
- ptprk: (Segmentation:14-19 somites, RNA in situ)
- hoxb6b: (Pharyngula:Prim-5, RNA in situ) PMID:17289013
- snx1a: (Segmentation:14-19 somites, RNA in situ)
- bmp2a: (Pharyngula:Prim-15, RNA in situ) PMID:18776143
- sec61a1b: (Segmentation:14-19 somites, RNA in situ)
- ptger4a: (Segmentation:20-25 somites, RNA in situ) PMID:27996936
- zfp36l1a: (Segmentation:14-19 somites, RNA in situ); (Segmentation:5-9 somites, RNA in situ); 2 more
- her1 (hairy-related 1): (Segmentation:10-13 somites, RNA in situ); (Segmentation:5-9 somites, RNA in situ); 2 more
- hoxb5a: (Gastrula:Bud, RNA in situ) PMID:19081079; (Segmentation:10-13 somites, RNA in situ) PMID:18929555
- hmcn2: (Pharyngula:Prim-5, RNA in situ) PMID:23739134
- lpar1: (Segmentation:14-19 somites, RNA in situ) PMID:27883058; (Gastrula:Bud, RNA in situ) PMID:27883058; 3 more
- sb:cb176: (Segmentation:1-4 somites, RNA in situ); (Segmentation:5-9 somites, RNA in situ); 1 more
- fbln1: (Pharyngula:Prim-5, RNA in situ) PMID:23739134
- drll.2: (Gastrula:90%-epiboly, RNA in situ) PMID:25051985; (Gastrula:75%-epiboly, RNA in situ) PMID:25051985
- lcp1: (Segmentation:14-19 somites, RNA in situ) PMID:21726513
- glud1b: (Segmentation:5-9 somites, RNA in situ)
- idh1: (Gastrula:Bud, RNA in situ) PMID:24588364; (Segmentation:10-13 somites, RNA in situ) PMID:24588364; 2 more
- csrp1a: (Segmentation:10-13 somites, RNA in situ) PMID:17592114
- dhrs3a: (Segmentation:1-4 somites, RNA in situ) PMID:19874812; (Gastrula:75%-epiboly, RNA in situ) PMID:19874812; 1 more
- dclk2a: (Pharyngula:Prim-5, RNA in situ); (Segmentation:20-25 somites, RNA in situ); 1 more
- kdm5bb: (Segmentation:10-13 somites, RNA in situ); (Segmentation:5-9 somites, RNA in situ); 1 more
- btg1: (Segmentation:14-19 somites, RNA in situ)
- si:ch211-204c21.1: (Segmentation:20-25 somites, RNA in situ); (Segmentation:26+ somites, RNA in situ); 1 more
- gatm: (Segmentation:14-19 somites, RNA in situ)
- hoxc12b: (Segmentation:26+ somites, RNA in situ); (Pharyngula:Prim-5, RNA in situ); 1 more
- rcn3: (Segmentation:5-9 somites, RNA in situ); (Segmentation:10-13 somites, RNA in situ); 1 more
- col9a3: (Pharyngula:Prim-5, RNA in situ); (Segmentation:20-25 somites, RNA in situ); 1 more
- wu:fb97g03 (wu:fb97g03): (Gastrula:75%-epiboly, RNA in situ) PMID:27406002
- znf703: (Segmentation:1-4 somites, RNA in situ); (Segmentation:20-25 somites, RNA in situ); 5 more
- sb:cb306 (sb:cb306): (Segmentation:14-19 somites, RNA in situ)
- comp: (Segmentation:14-19 somites, RNA in situ)
- myl7 (myosin, light chain 7, regulatory): (Segmentation:14-19 somites, RNA in situ) PMID:12761854
- tbx6: (Segmentation:14-19 somites, RNA in situ); (Segmentation:10-13 somites, RNA in situ); 4 more
- met: (Segmentation:1-4 somites, RNA in situ); (Segmentation:5-9 somites, RNA in situ); 1 more
- elob: (Gastrula:Shield, RNA in situ); (Gastrula:Germ-ring, RNA in situ); 8 more
- hoxc6a: (Segmentation:5-9 somites, RNA in situ); (Segmentation:1-4 somites, RNA in situ); 1 more
- fgf8a: (Gastrula:90%-epiboly, RNA in situ); (Gastrula:Bud, RNA in situ); 8 more
- nav3: (Segmentation:10-13 somites, RNA in situ); (Segmentation:1-4 somites, RNA in situ); 2 more
- greb1l: (Segmentation:1-4 somites, RNA in situ) PMID:28739660; (Gastrula:75%-epiboly, RNA in situ) PMID:28739660
- lmo2: (Segmentation:5-9 somites, RNA in situ) PMID:15893977
- jag2b: (Segmentation:1-4 somites, RNA in situ) PMID:15830385
- pdlim1: (Segmentation:1-4 somites, RNA in situ); (Segmentation:5-9 somites, RNA in situ); 1 more
- fscn1a: (Gastrula:Shield, RNA in situ); (Gastrula:75%-epiboly, RNA in situ); 7 more
- osr1: (Segmentation:14-19 somites, RNA in situ)
- tbx16l: (Segmentation:5-9 somites, RNA in situ) PMID:9693141; (Segmentation:5-9 somites, RNA in situ); 7 more
- frem3: (Segmentation:10-13 somites, RNA in situ); (Segmentation:5-9 somites, RNA in situ); 1 more
- znfl1j: (Gastrula:Bud, RNA in situ) PMID:28623229
- sb:cb166: (Gastrula:Germ-ring, RNA in situ); (Segmentation:10-13 somites, RNA in situ); 8 more
- hoxb1a: (Segmentation:26+ somites, RNA in situ) PMID:17079270
- rarga (retinoic acid receptor gamma a): (Segmentation:1-4 somites, RNA in situ) PMID:16455309; (Gastrula:90%-epiboly, RNA in situ) PMID:16455309; 1 more
- foxb1b: (Pharyngula:High-pec, RNA in situ) PMID:9683740; (Pharyngula:Prim-25, RNA in situ) PMID:9683740; 4 more
- fn1a: (Segmentation:1-4 somites, RNA in situ) PMID:15809039; (Gastrula:Bud, RNA in situ) PMID:19418450
- cthrc1a: (Segmentation:14-19 somites, RNA in situ)
- chrd: (Gastrula:Germ-ring, RNA in situ) PMID:20463883; (Gastrula:50%-epiboly, RNA in situ) PMID:20463883; 9 more
- sb:cb101: (Gastrula:50%-epiboly, RNA in situ); (Gastrula:Germ-ring, RNA in situ); 4 more
- rarab (retinoic acid receptor, alpha b): (Gastrula:Bud, RNA in situ) PMID:17195188; (Gastrula:Bud, RNA in situ) PMID:16452093
- bmp4: (Pharyngula:Prim-5, RNA in situ) PMID:16894597; (Segmentation:10-13 somites, RNA in situ) PMID:16894597; 1 more
- sb:cb552: (Pharyngula:Prim-5, RNA in situ); (Segmentation:26+ somites, RNA in situ); 2 more
- sox7: (Gastrula:Bud, RNA in situ) PMID:18377889
- gid8b: (Gastrula:75%-epiboly, RNA in situ); (Gastrula:Shield, RNA in situ); 8 more
- fgfrl1a: (Segmentation:10-13 somites, RNA in situ); (Segmentation:5-9 somites, RNA in situ); 1 more
- hbbe3: (Segmentation:26+ somites, RNA in situ) PMID:17369489
- tlcd5a: (Segmentation:5-9 somites, RNA in situ)
- zgc:174888: (Segmentation:14-19 somites, RNA in situ)
- bhik: (Segmentation:5-9 somites, RNA in situ); (Gastrula:90%-epiboly, RNA in situ); 7 more
- lbx2: (Gastrula:75%-epiboly, RNA in situ) PMID:27406002
- hoxc8a: (Segmentation:14-19 somites, RNA in situ); (Pharyngula:Prim-5, RNA in situ); 2 more
- adam8a: (Segmentation:1-4 somites, RNA in situ); (Segmentation:10-13 somites, RNA in situ); 1 more
- lmbr1l (limb development membrane protein 1 like): (Segmentation:14-19 somites, RNA in situ); (Segmentation:1-4 somites, RNA in situ); 2 more
- pbdc1: (Segmentation:14-19 somites, RNA in situ)
- snai2: (Segmentation:20-25 somites, RNA in situ); (Segmentation:5-9 somites, RNA in situ); 6 more
- depdc7a: (Gastrula:50%-epiboly, RNA in situ); (Segmentation:1-4 somites, RNA in situ); 7 more
- wnt11: (Segmentation:14-19 somites, RNA in situ)
- fzd8b: (Segmentation:10-13 somites, RNA in situ) PMID:9753682
- atic: (Segmentation:5-9 somites, RNA in situ); (Segmentation:1-4 somites, RNA in situ); 1 more
- has2: (Gastrula:Bud, RNA in situ) PMID:27060628
- sb:cb134: (Pharyngula:Prim-5, RNA in situ); (Segmentation:10-13 somites, RNA in situ); 11 more
- tbx20: (Gastrula:Bud, RNA in situ) PMID:31312422
- egr1: (Segmentation:14-19 somites, RNA in situ); (Segmentation:5-9 somites, RNA in situ)
- shha: (Gastrula:Bud, RNA in situ) PMID:16437115; (Gastrula:75%-epiboly, RNA in situ) PMID:17318658; 3 more
- sf3b2 (splicing factor 3b, subunit 2): (Gastrula:Bud, RNA in situ); (Segmentation:14-19 somites, RNA in situ)
- foxb1a: (Segmentation:5-9 somites, RNA in situ); (Gastrula:75%-epiboly, RNA in situ); 8 more
- ackr3b: (Segmentation:20-25 somites, RNA in situ) PMID:18267076; (Segmentation:5-9 somites, RNA in situ) PMID:18267076
- gata5: (Gastrula:50%-epiboly, RNA in situ) PMID:28468752; (Gastrula:50%-epiboly, RNA in situ); 13 more
- gdf3: (Segmentation:26+ somites, RNA in situ); (Pharyngula:Prim-5, RNA in situ); 1 more
- ftr82: (Pharyngula:Prim-5, RNA in situ); (Segmentation:20-25 somites, RNA in situ); 1 more
- ptpn2b: (Segmentation:26+ somites, RNA in situ); (Segmentation:20-25 somites, RNA in situ); 1 more
- ptch2: (Pharyngula:Prim-5, RNA in situ) PMID:27113758
- hoxd13a: (Segmentation:14-19 somites, RNA in situ) PMID:24008197
- mical2b: (Segmentation:14-19 somites, RNA in situ)
- hoxb5b: (Gastrula:Bud, RNA in situ) PMID:19081079
- cdx4: (Segmentation:10-13 somites, RNA in situ) PMID:18234725; (Gastrula:Bud, RNA in situ) PMID:18234725; 8 more
- pprc1: (Segmentation:14-19 somites, RNA in situ); (Segmentation:5-9 somites, RNA in situ); 2 more
- nkx2.2a: (Gastrula:75%-epiboly, RNA in situ) PMID:15582776
- arhgap28: (Segmentation:5-9 somites, RNA in situ); (Segmentation:10-13 somites, RNA in situ); 1 more
- cxcl12a: (Gastrula:75%-epiboly, RNA in situ) PMID:18579679; (Gastrula:90%-epiboly, RNA in situ) PMID:18579679; 3 more
- arhgef2a: (Pharyngula:Prim-5, RNA in situ); (Segmentation:20-25 somites, RNA in situ); 1 more
- itga5: (Hatching:Long-pec, RNA in situ) PMID:22937010; (Segmentation:1-4 somites, RNA in situ) PMID:15809039
- pum3: (Segmentation:5-9 somites, RNA in situ); (Segmentation:10-13 somites, RNA in situ); 1 more
- znfl1g: (Gastrula:Bud, RNA in situ) PMID:28623229
- smad6b: (Segmentation:5-9 somites, RNA in situ); (Segmentation:10-13 somites, RNA in situ); 1 more
- hmgb1b: (Segmentation:20-25 somites, RNA in situ)
- noto: (Gastrula:75%-epiboly, RNA in situ) PMID:29215332; (Gastrula:90%-epiboly, RT-PCR) PMID:17980025
- itgb1b: (Segmentation:1-4 somites, RNA in situ) PMID:15809039
- fli1: (Segmentation:5-9 somites, RNA in situ) PMID:15893977
- bmp1a: (Pharyngula:Prim-5, RNA in situ) PMID:23739134
- apela: (Gastrula:90%-epiboly, RNA in situ) PMID:24407481
- tbxtb: (Gastrula:Bud, RNA in situ) PMID:18606146; (Segmentation:20-25 somites, RNA in situ) PMID:18606146; 2 more
- unc5b: (Segmentation:14-19 somites, RNA in situ); (Segmentation:1-4 somites, RNA in situ); 2 more
- znfl1i: (Gastrula:Bud, RNA in situ) PMID:28623229
- id2a: (Segmentation:10-13 somites, RNA in situ); (Segmentation:10-13 somites, RNA in situ) PMID:16252281; 2 more
- her7: (Segmentation:1-4 somites, RNA in situ); (Segmentation:14-19 somites, RNA in situ); 2 more
- slc4a1a: (Segmentation:26+ somites, RNA in situ) PMID:17369489
- lrrc17: (Segmentation:14-19 somites, RNA in situ); (Segmentation:1-4 somites, RNA in situ); 5 more
- wt1a: (Gastrula:Bud, RNA in situ) PMID:23860396
- nos1apa: (Segmentation:26+ somites, RNA in situ); (Segmentation:20-25 somites, RNA in situ); 1 more
- myod1: (Segmentation:1-4 somites, RNA in situ) PMID:10556055; (Gastrula:75%-epiboly, RNA in situ) PMID:9609821; 16 more
- znfl1c: (Gastrula:Bud, RNA in situ) PMID:28623229
- hoxb6a: (Pharyngula:Prim-5, RNA in situ) PMID:17289013; (Segmentation:14-19 somites, RNA in situ); 3 more
- nomo: (Segmentation:5-9 somites, RNA in situ) PMID:30539698; (Pharyngula:Prim-5, RNA in situ) PMID:30539698; 2 more
- tal1: (Segmentation:10-13 somites, RNA in situ) PMID:24240475
- hspa8: (Segmentation:14-19 somites, RNA in situ)
- fgf10b: (Segmentation:1-4 somites, RNA in situ) PMID:24677486; (Segmentation:5-9 somites, RNA in situ) PMID:24677486
- si:dkey-238i5.2: (Segmentation:14-19 somites, RNA in situ)
- sb:cb62: (Segmentation:14-19 somites, RNA in situ)
- ptbp1b: (Gastrula:Bud, RNA in situ); (Segmentation:20-25 somites, RNA in situ); 2 more
- fgfr2: (Pharyngula:Prim-5, RNA in situ) PMID:17942484
- wu:fq25c12: (Gastrula:Bud, RNA in situ); (Segmentation:5-9 somites, RNA in situ)
- pitx2: (Pharyngula:Prim-15, RNA in situ) PMID:21555593; (Segmentation:20-25 somites, RNA in situ) PMID:12702646
- cercam: (Segmentation:14-19 somites, RNA in situ); (Pharyngula:Prim-5, RNA in situ); 5 more
- fzd7b (frizzled class receptor 7b): (Segmentation:14-19 somites, RNA in situ); (Segmentation:5-9 somites, RNA in situ); 1 more
- bmp7b (bone morphogenetic protein 7b): (Pharyngula:High-pec, RNA in situ) PMID:18602348; (Hatching:Long-pec, RNA in situ) PMID:18602348
- smtnl2: (Segmentation:14-19 somites, RNA in situ)
- si:dkey-27i16.2: (Gastrula:90%-epiboly, RNA in situ); (Gastrula:Shield, RNA in situ); 4 more
- lamb1a: (Gastrula:75%-epiboly, RNA in situ); (Gastrula:Bud, RNA in situ); 4 more
- mybbp1a: (Segmentation:14-19 somites, RNA in situ); (Segmentation:10-13 somites, RNA in situ); 5 more
- zgc:100829: (Gastrula:50%-epiboly, RNA in situ); (Gastrula:90%-epiboly, RNA in situ); 4 more
- efnb3b: (Pharyngula:Prim-5, RNA in situ)
- ets1: (Segmentation:5-9 somites, RNA in situ) PMID:15893977; (Segmentation:20-25 somites, RNA in situ) PMID:15893977
- gata4 (GATA binding protein 4): (Segmentation:10-13 somites, RNA in situ) PMID:17592114
- tsku: (Gastrula:90%-epiboly, RNA in situ); (Gastrula:75%-epiboly, RNA in situ); 7 more
- auts2a: (Segmentation:1-4 somites, RNA in situ) PMID:28626003
- sfrp1a: (Gastrula:Bud, RNA in situ) PMID:16854974
- znfl1k: (Gastrula:Bud, RNA in situ) PMID:28623229
- fgfr1a: (Segmentation:14-19 somites, RNA in situ)
- zgc:66433: (Gastrula:90%-epiboly, RNA in situ); (Segmentation:1-4 somites, RNA in situ); 8 more
- pard6gb: (Segmentation:14-19 somites, RNA in situ)
- mfap2: (Segmentation:26+ somites, RNA in situ) PMID:16469878
- znfl2a: (Segmentation:1-4 somites, RNA in situ) PMID:16532340; (Gastrula:Bud, RNA in situ) PMID:16532340; 1 more
- raraa: (Gastrula:Bud, RNA in situ) PMID:17195188
- clic4: (Gastrula:Shield, RNA in situ); (Gastrula:Bud, RNA in situ); 4 more
- gli2a (GLI family zinc finger 2a): (Gastrula:75%-epiboly, RNA in situ) PMID:10049354
